# withdrawal disorder

Organism: Drosophila melanogaster
Source: Alliance of Genome Resources disease annotations
Evidence codes: IEA electronic annotation

A substance-related disorder that occurs upon the abrupt discontinuation/separation or a decrease in dosage of the intake of medications, recreational drugs, and alcohol.

Associated genes (53):
- CrebB (Cyclic-AMP response element binding protein B): implicated via orthology, IEA based on Creb1 (Rno)
- GluRIA (Glutamate receptor IA): marker via orthology, IEA based on Gria1 (Rno) | implicated via orthology, IEA based on Gria1 (Rno)
- Nmdar1 (NMDA receptor 1): marker via orthology, IEA based on Grin1 (Rno)
- Arc2 (Activity-regulated cytoskeleton associated protein 2): marker via orthology, IEA based on Arc (Rno)
- cyc (cycle): marker via orthology, IEA based on BMAL1 (Hsa)
- v (vermilion): marker via orthology, IEA based on Tdo2 (Rno)
- slo (slowpoke): implicated, CEA (TI{TI}slo<Δ6b>) PMID:24086565
- NPFR (Neuropeptide F receptor): marker via orthology, IEA based on Npy1r (Rno)
- ple (pale): marker via orthology, IEA based on Th (Rno)
- Cyp304a1 (Cytochrome P450 304a1): implicated via orthology, IEA based on CYP2C19 (Hsa)
- sr (stripe): marker via orthology, IEA based on Egr1 (Rno)
- Trhn (Tryptophan hydroxylase neuronal): implicated via orthology, IEA based on TPH2 (Hsa)
- AGO1 (Argonaute-1): marker via orthology, IEA based on Ago2 (Rno)
- 5-HT2B (5-hydroxytryptamine (serotonin) receptor 2B): marker via orthology, IEA based on Htr2a (Rno), Htr2c (Rno) | implicated via orthology, IEA based on HTR2A (Hsa), Htr2a (Rno)
- Nmdar2 (NMDA receptor 2): marker via orthology, IEA based on Grin2a (Rno), Grin2b (Rno), Grin2c (Rno), Grin2d (Rno); IEA based on Grin2a (Rno), Grin2b (Rno)
- Eaat2 (Excitatory amino acid transporter 2): implicated via orthology, IEA based on Slc1a2 (Rno)
- Hsp83 (Heat shock protein 83): marker via orthology, IEA based on Hsp90aa1 (Rno)
- Clk (Clock): marker via orthology, IEA based on CLOCK (Hsa)
- Gat (GABA transporter): marker via orthology, IEA based on Slc6a1 (Rno)
- Acbp4 (Acyl-CoA binding protein 4): marker via orthology, IEA based on Dbi (Rno)
- Fmr1 (Fragile X messenger ribonucleoprotein 1): marker via orthology, IEA based on Fmr1 (Rno)
- CG15537 (uncharacterized protein): marker via orthology, IEA based on Crhbp (Rno)
- Kdm4A (Lysine demethylase 4A): implicated via orthology, IEA based on KDM4C (Hsa)
- Gycalpha99B (Guanylyl cyclase alpha-subunit at 99B): marker via orthology, IEA based on Gucy1a1 (Rno)
- Toll-9 (Toll-9): marker via orthology, IEA based on TLR2 (Hsa)
- Tehao (tehao): marker via orthology, IEA based on TLR2 (Hsa)
- Acbp1 (Acyl-CoA binding protein 1): marker via orthology, IEA based on Dbi (Rno)
- Acbp2 (Acyl-CoA binding protein 2): marker via orthology, IEA based on Dbi (Rno)
- Tl (Toll): marker via orthology, IEA based on TLR2 (Hsa)
- AstC-R2 (Allatostatin C receptor 2): implicated via orthology, IEA based on OPRD1 (Hsa), Oprd1 (Rno), Oprk1 (Rno), Oprm1 (Rno); IEA based on OPRM1 (Hsa) | marker via orthology, IEA based on Oprk1 (Rno)
- Cyp303a1 (Cytochrome P450 303a1): implicated via orthology, IEA based on CYP2C19 (Hsa)
- per (period): marker via orthology, IEA based on PER1 (Hsa), PER2 (Hsa)
- Kdm4B (Lysine demethylase 4B): implicated via orthology, IEA based on KDM4C (Hsa)
- Tat (Tyrosine aminotransferase): marker via orthology, IEA based on Tat (Rno)
- sNPF-R (short neuropeptide F receptor): implicated via orthology, IEA based on NPY2R (Hsa)
- Cam (Calmodulin): implicated via orthology, IEA based on Calm1 (Rno), Calm2 (Rno), Calm3 (Rno)
- GluRIB (Glutamate receptor IB): marker via orthology, IEA based on Gria1 (Rno) | implicated via orthology, IEA based on Gria1 (Rno)
- Cyp305a1 (Cytochrome P450 305a1): implicated via orthology, IEA based on CYP2C19 (Hsa)
- 5-HT1B (5-hydroxytryptamine (serotonin) receptor 1B): implicated via orthology, IEA based on HTR1A (Hsa)
- Gycbeta100B (Guanylyl cyclase beta-subunit at 100B): marker via orthology, IEA based on Gucy1b1 (Rno)
- Acbp3 (Acyl-CoA binding protein 3): marker via orthology, IEA based on Dbi (Rno)
- CG8916 (uncharacterized protein): marker via orthology, IEA based on Gabra1 (Rno), Gabrg2 (Rno)
- Fkbp59 (FK506-binding protein 59kD): implicated via orthology, IEA based on FKBP5 (Hsa)
- rl (rolled): implicated via orthology, IEA based on Mapk1 (Rno), Mapk3 (Rno)
- nan (nanchung): implicated via orthology, IEA based on Trpv1 (Rno)
- CG7497 (uncharacterized protein): implicated via orthology, IEA based on Ptger3 (Rno)
- Gad1 (Glutamic acid decarboxylase 1): marker via orthology, IEA based on Gad1 (Rno); IEA based on Gad2 (Rno) | implicated via orthology, IEA based on GAD1 (Hsa)
- kay (kayak): marker via orthology, IEA based on Fos (Rno)
- Dop1R1 (Dopamine 1-like receptor 1): marker via orthology, IEA based on Drd1 (Rno)
- phr6-4 ((6-4)-photolyase): marker via orthology, IEA based on CRY1 (Hsa); IEA based on CRY2 (Hsa)
- Cyp18a1 (Cytochrome P450 18a1): implicated via orthology, IEA based on CYP2C19 (Hsa)
- 5-HT1A (5-hydroxytryptamine (serotonin) receptor 1A): implicated via orthology, IEA based on HTR1A (Hsa)
- Pkg21D (Protein kinase, cGMP-dependent at 21D): marker via orthology, IEA based on Prkg2 (Rno)

Further genes annotated to more specific terms (1):
- phtm (phantom)

Identifier: DOID:0060001
Synonyms: Drug Withdrawal Symptom; drug withdrawal symptoms; Substance Withdrawal Syndrome; Substance Withdrawal Syndromes; Withdrawal Symptom; withdrawal symptoms
Parent terms: is a substance-related disorder
Child terms with annotated genes: neonatal abstinence syndrome (5)
